Organism: Homo sapiens
Source: DSigDB
Evidence: PubChem bioassay activity

Targets (11):
- ACP1 (acid phosphatase 1): IC50_Mean 19.6 uM
- APOBEC3A (apolipoprotein B mRNA editing enzyme catalytic subunit 3A)
- ARNT (aryl hydrocarbon receptor nuclear translocator)
- CASP6 (caspase 6)
- CTDSP1 (CTD small phosphatase 1): IC50 4.48 uM
- DNMT1 (DNA methyltransferase 1)
- PTPN5 (protein tyrosine phosphatase non-receptor type 5)
- RBBP8 (RB binding protein 8, endonuclease)
- SIX1 (SIX homeobox 1)
- SUMO1 (small ubiquitin like modifier 1): IC50_Mean 6.25 uM
- TACC3 (transforming acidic coiled-coil containing protein 3)

Compound: cefdinir
